Organism: Mus musculus
Source: singleCellBase
Tissue: Skin

Markers, PMID 32187560 (1):
- Krt14 (keratin 14)

Cell type: Basal cells, Skin
Subtypes: Epidermal basal cells
Papers: Defining Epidermal Basal Cell States during Skin Homeostasis and Wound Healing Using Single-Cell Transcriptomics
